Organism: Homo sapiens
Source: Harmonizome dataset HMDB Metabolites of Enzymes
Set type: metabolite
Association: protein-metabolite associations by manual literature curation
Measurement: association by literature curation

Genes (26):
- MOGAT1 (monoacylglycerol O-acyltransferase 1)
- DGAT1 (diacylglycerol O-acyltransferase 1)
- GPAT3 (glycerol-3-phosphate acyltransferase 3)
- LIPC (lipase C, hepatic type)
- MOGAT2 (monoacylglycerol O-acyltransferase 2)
- MOGAT3 (monoacylglycerol O-acyltransferase 3)
- LIPG (lipase G, endothelial type)
- PLB1 (phospholipase B1)
- PNPLA4 (patatin like domain 4, phospholipase and triacylglycerol lipase)
- DGAT2 (diacylglycerol O-acyltransferase 2)
- PNLIPRP1 (pancreatic lipase related protein 1)
- PNPLA2 (patatin like domain 2, triacylglycerol lipase)
- LIPE (lipase E, hormone sensitive type)
- LPL (lipoprotein lipase)
- APOC2 (apolipoprotein C2)
- CES1 (carboxylesterase 1)
- PNLIPRP3 (pancreatic lipase related protein 3)
- MGLL (monoglyceride lipase)
- PNLIPRP2 (pancreatic lipase related protein 2 (gene/pseudogene))
- MTTP (microsomal triglyceride transfer protein)
- P4HB (prolyl 4-hydroxylase subunit beta)
- PNPLA3 (patatin like domain 3, 1-acylglycerol-3-phosphate O-acyltransferase)
- LIPF (lipase F, gastric type)
- CEL (carboxyl ester lipase)
- PNLIP (pancreatic lipase)
- PLIN4 (perilipin 4)

Set: TG(18:1(9Z)/16:0/20:2(11Z,14Z))[iso6]
Link: http://www.hmdb.ca/metabolites/HMDB10452
